Organism: Homo sapiens
Source: GenCC gene-disease validity submissions

Genes (1):
- DGKE (diacylglycerol kinase epsilon): definitive (autosomal recessive, ClinGen) PMID:23542698 PMID:25135762; supportive (autosomal recessive, Orphanet) PMID:20301541 PMID:23542698

Disease: atypical hemolytic-uremic syndrome with DGKE deficiency
Identifier: MONDO:0018159
